# regulation of miRNA processing

Organism: Xenopus tropicalis
Source: Gene Ontology annotations
Aspect: biological process
Evidence codes: IEA electronic annotation

Any process that modulates the frequency, rate or extent of microRNA processing.

Genes annotated directly (1):
- tarbp2 (TARBP2 subunit of RISC loading complex): acts upstream of or within, IEA

Further genes annotated to more specific terms (1):
- bcdin3d (BCDIN3 domain containing RNA methyltransfease)

Identifier: GO:1903798
Synonyms: regulation of gene silencing by miRNA, production of miRNAs; regulation of microRNA-mediated gene silencing, production of microRNAs
Parent terms: is a regulation of regulatory ncRNA processing
Regulates: regulates miRNA processing
Child terms with annotated genes: negative regulation of miRNA processing (1); regulation of pre-miRNA processing (1)
